# DLX1

Organism: Homo sapiens
Source: miEAA, NPInter mature

microRNAs (44):
- hsa-miR-100-3p
- hsa-miR-101-3p
- hsa-miR-1270
- hsa-miR-1293
- hsa-miR-132-3p
- hsa-miR-134-5p
- hsa-miR-139-3p
- hsa-miR-144-3p
- hsa-miR-152-3p
- hsa-miR-16-1-3p
- hsa-miR-193b-3p
- hsa-miR-19a-3p
- hsa-miR-19b-1-5p
- hsa-miR-210-3p
- hsa-miR-212-5p
- hsa-miR-218-1-3p
- hsa-miR-3065-3p
- hsa-miR-30b-3p
- hsa-miR-30d-3p
- hsa-miR-30e-3p
- hsa-miR-3118
- hsa-miR-3163
- hsa-miR-3170
- hsa-miR-320a-3p
- hsa-miR-320b
- hsa-miR-320c
- hsa-miR-320d
- hsa-miR-330-3p
- hsa-miR-338-3p
- hsa-miR-369-3p
- hsa-miR-374a-3p
- hsa-miR-374b-3p
- hsa-miR-378a-3p
- hsa-miR-449b-3p
- hsa-miR-452-3p
- hsa-miR-493-3p
- hsa-miR-524-3p
- hsa-miR-570-3p
- hsa-miR-581
- hsa-miR-582-3p
- hsa-miR-589-3p
- hsa-miR-600
- hsa-miR-620
- hsa-miR-802
